Transcription factor: KLF2 (KLF transcription factor 2)
Species: Homo sapiens
Database: ChEA3 tissue library, osteoblast
Content: genes co-expressed with the factor in samples of this tissue

Co-expressed genes (300):
MBD6, MASP2, CEACAM19, CCN1, CSAD, ZNF577, CRYGS, PPIEL, POGZ, TMEM175, OGT, RHOB, DGKA, CAMTA2, LDLRAD2, PHLDB1, GLIS2, ZNF251, NRBP2, RP11-419C5.2, COL11A2, ZNF10, PJVK, SAXO4, ACAD11,
TUBB2BP1, FHIP1B, GABBR1, IZUMO4, SLC44A2, NPIPB5, CNTD1, SPIN3, RP4-635E18.9, ZNF83, AGAP6, RP4-800G7.2, ATAT1, RGS11, EGR1, RP11-114F3.5, SKI, CCNL2, LY6G5B, DCAF8, APBB3, FHL1, SUPT7L, GOLGA6L5P, DRC11,
RP11-384K6.6, TTC13, MTHFD1L, TTLL3, ABI2, RP11-949J7.8, RNPC3, TREX2, DMTF1, AMT, SRSF11, FAM219B, ZBED3, PACS1, SIPA1L1, ZNF302, MT-CYB, LTB4R, AC138969.4, TBC1D3B, LRP11, SLC23A3, WIPF2, FARP1, PDLIM7,
SFSWAP, THBS3, RTN4, CTD-2623N2.3, EPHA1, MATCAP1, HERC2P2, RP11-927P21.5, NT5C2, BTBD19, TMPRSS9, GOLGA8B, GLT8D1, GTPBP2, IFITM10, MT-ND4L, CD27, OVGP1, ZNF248, SEC31B, DENND6B, CYP2E1, DLGAP4, RP11-795F19.5, UBE2G2,
CCDC191, CALML6, DGKD, NALCN, ABCA2, LRSAM1, CACNB1, AGAP4, EP400P1, RP11-96C23.11, AHSA2P, RP11-295P9.13, DXO, HERPUD1, KRT16, EHBP1L1, RP11-33O4.2, BAG2, CATSPERH, FHL2, CCN2, KLC1, LENG8, ZFYVE21, TUBE1,
KLHDC9, RP11-295K3.1, EIF5AL1, COLQ, LOXL1, ALDH1L2, IFFO1, ADAMTS10, FNBP4, LTB4R2, ZNF418, PIGZ, TSSK4, AF011889.5, MMP25, RP11-49C9.2, MSANTD2, ZNF692, CLK2, GPR173, GNB3, ZNF605, PLAGL1, PAN2, RBM5,
PNISR, FYRD1, USP32P1, BMS1P3, SLC12A1, ZMIZ2, CCPG1, LTBP3, ACAP3, ASNSP1, RP4-669L17.8, ZNF662, ASAP1, RP13-104F24.1, AC074141.3, PABPC1L, ITGBL1, MFAP5, RIMKLB, PARP6, PPIP5K1, HPX, TUBG2, ADCY6, ATF7,
SLC38A2, PRMT2, PTPN21, LRRC56, AMACR, PLEKHG2, ARHGEF37, NPIPP1, KLHDC1, MT-ND5, NXF1, OGA, RP11-1212A22.4, RPL23P2, KIF3A, ARHGAP23, ADAMTS13, TTC31, MZF1, INTS3, MAN2A2, RP11-274B21.4, GS1-393G12.13, TIGD7, RPL5P30,
AGAP9, PILRB, FCHSD2, ZNF449, GLI4, PREPL, PROSER3, TBC1D3P5, VPS36, AMZ2P1, FOS, PTPRM, AHCYL2, TRIM66, RHBDL1, IL18BP, PLEKHG4, ASB16, MBD1, ZNF404, HEG1, ZFC3H1, DDX5, CYP2D6, DCAF5,
CH17-5A7.1, MAN2C1, GCNA, ZKSCAN8P1, HCN3, RAB2B, ZNF117, COPZ2, ALG13, MT-ND1, GPR37, IL1RAP, ZNF767P, ASAP2, ITIH4, PKD1P6, RCAN2, ZNF783, CAPRIN2, RP13-104F24.3, NEK3, ZNF655, PCDHB14, NPEPL1, ABCA3,
LIMA1, SIDT2, RBM6, CFAP418, SAMD9L, VAMP1, PRSS53, LAT, ZBTB48, C2orf66, NEO1, NPIPA1, TPD52L1, LCAT, BCLAF3, CRIPAK, CIART, NSUN5P1, RP4-583P15.15, CEP164, CDC16, ARGLU1, ZFP28, USP25, LUC7L,
ASPDH, WSB1, VAMP2, SENP7, ERCC6, SGK2, ZNF276, GALNT12, FAM90A11, CDK5RAP3, QRICH2, SYN1, CCDC146, NKTR, TGM1, BEST4, RP11-644F5.10, COL8A2, ZNF337, CELF6, CC2D1A, PLXNA3, MMP28, RTN3, ZNF224
